Organism: Schizosaccharomyces pombe
Source: PomBase single-locus phenotype annotations

Genes whose perturbation gives this phenotype (4):
- mga2 (IPT/TIG ankyrin repeat-containing transcription regulator): mga2delta (deletion, Substance quantification) PMID:27053105
- ptl1 (triacylglycerol lipase Ptl1): ptl1delta (deletion, Substance quantification) PMID:22592553
- ptl2 (triacylglycerol lipase): ptl2delta (deletion, Substance quantification) PMID:22592553
- ptl3 (triacylglycerol lipase): ptl3delta (deletion, Substance quantification) PMID:22592553

Phenotype: normal cellular phosphatidylcholine level
A cell phenotype observed in the vegetative growth phase of the life cycle in which the amount of phosphatidylcholine measured in a cell is normal (i.e. indistinguishable from wild type).
Identifier: FYPO:0001506
Synonyms: normal cellular PC level; normal cellular phosphatidylcholine level during vegetative growth
Parent terms: is a normal level of substance in cell during vegetative growth
